Gene list: mesencephalic vein
Species: Danio rerio
Database: FishEnrichr library Phenotype GeneRIF Predicted zscore
Set type: genes predicted for the term from their co-expression with genes already linked to it

Genes (79):
- ackr3b (atypical chemokine receptor 3b)
- acvrl1 (activin A receptor like type 1)
- add3a (adducin 3 (gamma) a)
- amotl2a (angiomotin like 2a)
- angptl2b (angiopoietin like 2b)
- aqp8a.1 (aquaporin 8a, tandem duplicate 1)
- bmp10 (bone morphogenetic protein 10)
- calcrla (calcitonin receptor like receptor a)
- cav1 (caveolin 1)
- ccdc80 (coiled-coil domain containing 80)
- ccl25b (C-C motif chemokine ligand 25b)
- cdh5 (cadherin 5)
- cnn2 (calponin 2)
- creb3l2 (cAMP responsive element binding protein 3 like 2)
- crip2 (cysteine rich protein 2)
- crispld2 (cysteine rich secretory protein LCCL domain containing 2)
- cxcl18b (chemokine (C-X-C motif) ligand 18b)
- dock5 (dedicator of cytokinesis 5)
- dpt (dermatopontin)
- dusp6 (dual specificity phosphatase 6)
- ednraa (endothelin receptor type Aa)
- egr1 (early growth response 1)
- ehd1b (EH domain containing 1b)
- flt1 (fms related receptor tyrosine kinase 1)
- fn1b (fibronectin 1b)
- fosl2 (FOS like 2, AP-1 transcription factor subunit)
- foxc1b (forkhead box C1b)
- foxo4 (forkhead box O4)
- gas6 (growth arrest specific 6)
- gata5 (GATA binding protein 5)
- gpc4 (glypican 4)
- heg1 (heart development protein with EGF like domains 1)
- hspa12b (heat shock protein family A (Hsp70) member 12B)
- ifitm1 (interferon induced transmembrane protein 1)
- igf2b (insulin like growth factor 2b)
- il6st (interleukin 6 cytokine family signal transduce)
- itga5 (integrin subunit alpha 5)
- itgb1a (integrin subunit beta 1a)
- jdp2b (Jun dimerization protein 2b)
- kdr (kinase insert domain receptor (a type III receptor tyrosine kinase))
- kdrl (kinase insert domain receptor like)
- krt8 (keratin 8)
- lama5 (laminin subunit alpha 5)
- ltbp3 (latent transforming growth factor beta binding protein 3)
- mmp14b (matrix metallopeptidase 14b (membrane-inserted))
- mmp2 (matrix metallopeptidase 2)
- msna (moesin a)
- msrb3 (methionine sulfoxide reductase B3)
- mvp (major vault protein)
- myo1cb (myosin Ic, paralog b)
- notch1b (notch receptor 1b)
- osr1 (odd-skipped related transcription factor 1)
- piezo1 (piezo type mechanosensitive ion channel component 1 (Er blood group))
- plod1a (procollagen-lysine, 2-oxoglutarate 5-dioxygenase 1a)
- ppp3ca (protein phosphatase 3, catalytic subunit, alpha isozyme)
- ptges (prostaglandin E synthase)
- rhoua (ras homolog family member Ua)
- rock2a (rho-associated, coiled-coil containing protein kinase 2a)
- sdc4 (syndecan 4)
- sele (selectin E)
- socs3a (suppressor of cytokine signaling 3a)
- spry4 (sprouty homolog 4 (Drosophila))
- stat3 (signal transducer and activator of transcription 3 (acute-phase response factor))
- svep1 (sushi, von Willebrand factor type A, EGF and pentraxin domain containing 1)
- tbx18 (T-box transcription factor 18)
- tcf21 (transcription factor 21)
- tgfb2 (transforming growth factor, beta 2)
- tgfb3 (transforming growth factor, beta 3)
- timp2a (TIMP metallopeptidase inhibitor 2a)
- tmem88a (transmembrane protein 88 a)
- trpv4 (transient receptor potential cation channel, subfamily V, member 4)
- twist1a (twist family bHLH transcription factor 1a)
- urp1 (urotensin-related peptide 1)
- vclb (vinculin b)
- wls (Wnt ligand secretion mediator)
- wt1a (WT1 transcription factor a)
- wt1b (WT1 transcription factor b)
- yap1 (Yes1 associated transcriptional regulator)
- ybx1 (Y box binding protein 1)
